D-alanine biosynthetic process
Schizosaccharomyces pombe, Gene Ontology annotations

The chemical reactions and pathways resulting in the formation of D-alanine, the D-enantiomer of the amino acid alanine, i.e (2R)-2-aminopropanoic acid.

Identifier: GO:0030632
Synonyms: D-alanine anabolism; D-alanine biosynthesis; D-alanine formation; D-alanine synthesis
Parent terms: is a alanine biosynthetic process; is a non-proteinogenic amino acid biosynthetic process
Aspect: biological process
Evidence codes: IEA electronic annotation

Genes annotated directly (2):
- alr1 (alanine racemase Alr1): involved in, IEA
- alr2 (alanine racemase Alr2): involved in, IEA
